Organism: Saccharomyces cerevisiae
Source: YeastEnrichr library GO Cellular Component 2018
Set type: genes annotated to a Gene Ontology cellular component

Genes (273):
ACT1, AFT1, ARP4, ARP5, ARP6, ARP8, ASF2, ASH1, ASP1, ASP3-1, ASP3-2, ASP3-3, ASP3-4, BCY1, BDF1, BIK1, BIR1, BRE1, BRN1, BUB1, BUB3, CBF2, CDC13, CDC45, CEP3,
CHD1, CHK1, CHL1, CHL4, CIN8, CMR1, CPR1, CPR3, CRF1, CSE4, CSM1, CSM4, CTF13, CTF18, CTF19, CTF3, CTF4, CTI6, CTK1, DEP1, DIA2, DLS1, DNA2, DNL4, DOT6,
DPB11, DPB2, DPB3, DPB4, DSN1, ECM5, ECO1, ESA1, ESC1, FHL1, FIN1, GCN4, GLC7, GON7, GRC3, GTR2, HAT1, HCM1, HCS1, HDA1, HDA2, HDA3, HEK2, HHF1, HHF2,
HHO1, HHT1, HHT2, HIR1, HIR2, HMO1, HOP1, HOS2, HOS4, HST1, HTA1, HTA2, HTB1, HTB2, HTZ1, IES1, IES2, IES3, IES4, IES5, IES6, IFH1, IML3, INO80, IPL1,
ISW1, IXR1, KAE1, KAR9, KRE28, LIF1, MAD1, MAD2, MAD3, MAM1, MBP1, MCD1, MCM1, MCM16, MCM2, MCM21, MCM22, MCM3, MCM4, MCM5, MCM6, MCM7, MGA1, MGS1, MIF2,
MIG3, MLH1, MMS4, MPS1, MPS3, MRC1, MRE11, MTW1, NDC80, NDJ1, NFI1, NHP10, NNF1, NRG1, NRG2, NSL1, NUF2, OKP1, ORC1, ORC2, ORC3, ORC4, ORC5, ORC6, PCC1,
PDS5, PHO23, PIF1, PLC1, PLM2, POB3, POG1, POL1, POL12, POL2, POL3, POL31, POL32, PPH22, PRI1, PRI2, PSF1, PSF2, PSF3, PSO2, RAD18, RAD24, RAD5, RAD50, RAD6,
RAD61, RAP1, REC8, RED1, REV1, REV3, REV7, RFA1, RGM1, RIF1, RIF2, RIO1, RMI1, ROX1, RPD3, RRD1, RRM3, RTS1, RTT103, RVB1, RVB2, RXT2, RXT3, SAE3, SAP30,
SAS2, SAS3, SAS4, SAS5, SCC2, SCC4, SCM3, SDS3, SET3, SET5, SGO1, SGS1, SGV1, SIF2, SIN3, SIR2, SIR3, SIR4, SIZ1, SLD3, SLD5, SLK19, SLX8, SMC2, SMC4,
SNT1, SNT2, SPC105, SPC24, SPC25, SPO13, SPT16, SPT7, SRM1, STB1, STB2, STB6, STU2, SWC3, SWC4, SWC5, SWC7, SWI4, SWI6, SWR1, TAF14, TBF1, TEL2, TFC3, TOD6,
TOF1, TOS4, TOS8, TPK1, TPK2, TYE7, ULS1, UME1, UME6, VPS71, VPS72, XBP1, YAF9, YAP5, YAP7, YBP2, YCG1, YCS4, YHP1, YKU70, YKU80, YOX1, ZIP1

Gene list: nuclear chromosome part (GO:0044454)
